Set: Lung v1-L1-Natural Killer
Species: Homo sapiens
Database: Enrichr library Azimuth 2023
Set type: marker genes of a cell type
Resource: https://azimuth.hubmapconsortium.org/

Genes (9):
- CD247 (CD247 molecule)
- FCGR3A (Fc gamma receptor IIIa)
- GNLY (granulysin)
- GZMB (granzyme B)
- KLRD1 (killer cell lectin like receptor D1)
- KLRF1 (killer cell lectin like receptor F1)
- NKG7 (natural killer cell granule protein 7)
- PYHIN1 (pyrin and HIN domain family member 1)
- SPON2 (spondin 2)
